Organism: Homo sapiens
Source: Enrichr library ENCODE Histone Modifications 2015
Set type: genes marked by a histone modification in a cell type, from ChIP-seq
Resource: http://genome.ucsc.edu/ENCODE/downloads.html

Genes (2021):
A1BG, AADAT, AAK1, AARD, ABCD1, ABCE1, ABCG4, ABHD6, ABLIM3, ACAD11, ACADL, ACBD6, ACIN1, ACOX1, ACTA2, ACTL10, ACTRT3, ACVR2B, ACVRL1, ADAM23, ADAMTS1, ADAMTS20, ADAMTS5, ADAMTS7, ADAMTS8,
ADAP2, ADAT3, ADGB, ADGRL4, ADGRV1, ADIPOR1, ADM2, ADNP2, ADORA2B, ADRA1B, ADRA1D, AGBL5, AGPAT1, AGPAT5, AGTR1, AHCYL1, AHCYL2, AHR, AIFM2, AKAP8, ALDH4A1, ALDOC, ALG12, ALG9, ALKBH5,
ALKBH7, ALX1, AMER2, AMOT, ANG, ANKDD1A, ANKEF1, ANKRD27, ANKRD33, ANKRD36BP2, ANKRD42, ANKRD53, ANKRD63, ANO5, ANXA4, ANXA6, AOX1, AP1G1, AP1S3, AP3S2, AP5B1, APAF1, APBB1, APIP, APLN,
APOBEC3D, APP, AQP5, AR, ARFGAP2, ARFGEF1, ARHGAP11B, ARHGAP12, ARHGAP20, ARHGAP31, ARHGAP6, ARHGEF11, ARHGEF17, ARHGEF26-AS1, ARID1A, ARID2, ARID5B, ARL6, ARL6IP4, ARMC2, ARMC3, ARMC5, ARMC7, ARMH1, ARPC4,
ARPC4-TTLL3, ARPIN, ARPIN-AP3S2, ARPP19, ARSD, ART5, ASB16, ASPHD1, ASPNAT, ASTN1, ASXL1, ASXL3, ATAD5, ATP10D, ATP12A, ATP5ME, ATP6AP2, ATP8B3, ATRAID, ATXN7, AUTS2, AVL9, B3GAT2, B3GNT9, B4GALNT4,
B4GALT4, BACE2, BACH2, BAG4, BAHD1, BAIAP2, BCAP29, BCL10, BCL11A, BCL2L12, BCL3, BCR, BHLHE22, BID, BIRC3, BMAL1, BMI1, BMP2, BMP3, BMP6, BMP8A, BMPR1A, BMPR2, BOC, BOD1L1,
BPNT2, BRME1, BRPF3, BRWD1, BRWD3, BTBD9, BYSL, C11orf91, C16orf86, C17orf107, C19orf48P, C1orf220, C1orf35, C1orf87, C1QBP, C1QTNF1, C1R, C1RL-AS1, C22orf39, C2CD5, C5orf24, C6orf147, CA11, CA13, CA2,
CABCOCO1, CACNA1C, CACYBP, CAHM, CALM2, CAMK2D, CAMSAP1, CAP2, CAPN1, CAPZA1, CARD10, CARD8, CASP9, CAST, CASZ1, CBLL1, CBS, CBX3, CBX6, CC2D2B, CCDC117, CCDC120, CCDC134, CCDC138, CCDC142,
CCDC160, CCDC180, CCDC186, CCDC22, CCDC28A, CCDC28B, CCDC50, CCDC51, CCDC57, CCDC61, CCDC85A, CCDC85B, CCDC90B, CCKBR, CCNI2, CCNT1, CCSAP, CD164, CD2AP, CDC123, CDC14A, CDC25A, CDCA2, CDH10, CDH15,
CDH2, CDIP1, CDIPT, CDK11A, CDK11B, CDK13, CDK2AP2, CDK5R1, CDON, CDT1, CDYL2, CENPO, CENPS, CENPS-CORT, CEP126, CEP250, CEP41, CEP68, CEP97, CEPT1, CERS2, CERS5, CERT1, CFAP144, CFAP299,
CFAP300, CFAP61, CFAP73, CFAP95, CFLAR, CGGBP1, CGREF1, CHAF1B, CHCHD6, CHD3, CHD9, CHMP1A, CHMP4A, CHMP6, CHORDC1, CHPF, CHRNA5, CHSY1, CHSY3, CIDECP1, CIMIP2C, CIMIP6, CITED4, CLCC1, CLDN12,
CLDN23, CLEC2B, CLHC1, CLMP, CLN3, CLPB, CLPX, CLSPN, CLSTN1, CLUHP3, CLVS2, CLXN, CMPK2, CMTM6, CMTM7, CNDP1, CNN2, CNNM2, CNOT6L, CNTNAP1, COL14A1, COL1A2, COL22A1, COL24A1, COL25A1,
COL4A3, COL4A4, COL5A1, COL6A4P1, COL7A1, COLGALT2, COPA, COPG2, COPS8, COQ2, COQ3, COQ6, CORO1B, CORO2B, CORO7, CORO7-PAM16, COX10, COX15, COXFA4L3, CPE, CPEB2, CPNE5, CPOX, CPPED1, CPSF3,
CR1, CRABP2, CRACR2B, CRB3, CREB3L1, CREBRF, CRIP2, CRLS1, CRTC3, CRY1, CRY2, CRYZ, CSAD, CSRP1, CSTB, CT62, CTBP1-DT, CTDNEP1, CTDSP1, CTDSP2, CTDSPL2, CTNNA1, CTNND2, CTSO, CTXN2,
CUL3, CX3CL1, CXCL14, CXCL2, CXXC4, CYB5D1, CYB5D2, CYB5R2, CYP46A1, CYP7B1, DAB1, DACH1, DAP3, DBF4, DBIL5P, DCC, DCLK2, DCPS, DDHD2, DDX1, DDX11, DDX39A, DDX39B, DECR1, DENND10P1,
DENND1B, DEPDC7, DERA, DERL3, DEUP1, DGKD, DGKH, DGKK, DHFR2, DHRS4L1, DIAPH1, DIP2A, DIPK2A, DIRAS2, DIRC3, DIS3, DIS3L, DIS3L2, DISP3, DKK1, DLEC1, DLEU7, DLG1, DLG4, DLGAP1,
DLX1, DLX6, DNAAF11, DNAAF19, DNAAF2, DNAH10, DNAH12, DNAI1, DNAJB12, DNAJC28, DNAJC4, DNAJC6, DNAJC7, DNPH1, DOCK1, DOCK10, DOCK2, DOCK3, DOCK8, DOK7, DOLK, DONSON, DORIP1, DPY19L1, DPY19L2P3,
DPY19L2P4, DPY19L3, DPYS, DPYSL2, DR1, DRAM1, DRC7, DRC8, DTWD2, DUSP19, DUSP28, DYNC2I2, DYNLRB1, DYNLT5, DYSF, DZIP1L, E2F2, EBF2, ECI1, EDA2R, EDF1, EDN1, EED, EEF1A2, EFCAB10,
EFHD1, EFNB2, EFS, EGLN2, EGR4, EIF1AX, EIF2S3, EIF3L, EIF4G3, EIF6, ELL3, ELMOD2, ELOVL6, ELP1, ELP6, EMB, EME2, EML1, EML5, ENDOG, ENKUR, ENO1-AS1, ENOSF1, ENOX1, ENTPD6,
ENTPD8, EOGT, EPB41L4A-AS1, EPC2, EPHB3, EPM2A, EPSTI1, ERAP1, ERCC1, EREG, ERMAP, ERVK13-1, ESPL1, ETS1, ETS2, EWSR1, EXO1, EXOSC8, EXPH5, F10, F5, FAABTP, FABP5P3, FADS6, FAHD2B,
FAM110C, FAM117B, FAM120A2P, FAM124B, FAM167A, FAM169A, FAM171A1, FAM174A, FAM185A, FAM219B, FAM222A, FAM43A, FAM76B, FAM86DP, FAM91A1, FASTKD2, FAXC, FBN2, FBXL15, FBXL19, FBXL8, FBXO11, FBXO27, FBXO30, FBXW11,
FDXACB1, FER1L5, FGFR1, FGFR4, FHIP1A, FIBCD1, FIBIN, FIGN, FIZ1, FLII, FLJ35946, FLRT2, FLT3LG, FMC1, FMNL1, FMNL2, FMO4, FMO5, FOXN2, FOXP1, FOXQ1, FRAS1, FREM3, FRMD5, FRRS1L,
FST, FTSJ3, FUT2BP, FXYD6-FXYD2, FYTTD1, FZD2, FZD6, FZD8, GAB1, GABRA2, GABRB2, GABRQ, GAD1, GALNT5, GALNT6, GALT, GARIN5A, GARS1, GAS2, GATD1, GATM, GBE1, GCH1, GCLM, GDAP1,
GDF5, GDPD5, GFRA2, GGA1, GGTA1P, GJA3, GJC3, GJD2, GLB1L, GLCE, GLIDR, GLIPR1L1, GLRA2, GLUD2, GLUL, GLYCTK, GMIP, GNA14, GNG4, GNG5, GOLM2, GOLT1A, GPAT4, GPATCH1, GPC6,
GPHRB, GPN1, GPN2, GPR107, GPR137, GPR150, GPR173, GPR176, GPR37, GPR68, GPRASP3, GPRC5A, GPRIN3, GPX7, GRAMD1B, GRB14, GRIA3, GRID2, GRIK2, GRIN2A, GRK5, GRSF1, GSTA4, GSTM1, GSTM4,
GSTP1, GTF2A1, GTF2H2C, GTF2H2C_2, GTF3C4, GTF3C6, GTPBP3, GTSE1-DT, GUCY1A1, GULP1, GUSBP1, GYPC, H1-10, H1-10-AS1, H1-3, H2AC11, H2AC13, H2AC14, H2AC16, H2AC20, H2AC25, H2AC4, H2AC7, H2BC12, H2BC15,
H2BC18, H2BC21, H2BC26, H2BC7, H2BC9, H2BP1, H3C13, H3C2, H3C3, H3C4, H4C1, H4C2, H4C9, HAPLN3, HDAC7, HDGFL2, HEATR6, HECTD3, HECTD4, HECW2, HERC1, HES2, HEXB, HEXD, HFM1,
HIGD2B, HIP1R, HIPK1, HIPK3, HLA-H, HLA-L, HMBS, HMCN1, HMG20A, HMGN4, HMSD, HNRNPUL2, HNRNPUL2-BSCL2, HOATZ, HOXA13, HS3ST3B1, HSBP1, HSD17B7, HSD17B7P2, HSD52, HSPA6, HSPA7, HTR1B, HTR2A, HTR7,
HTRA2, HTT-AS, ICE1, ID3, IDI1, IDI2-AS1, IER5, IFI44L, IFIT2, IFIT5, IFT172, IFT25, IFT70A, IFT80, IGF1R, IGF2R, IGFBP3, IGSF3, IL12A, IL17D, IL1RAPL1, IL6, IL6R, ILDR2, IMMT,
IMP4, INAVA, ING1, INGX, INKA2, INO80D, INPP1, INPP5E, INSYN2B, INTS4P1, IQGAP2, IQSEC3, IRAK3, IRS4, IRX5, ISG20, ISL1, ISM2, IST1, ISY1, ISY1-RAB43, ITGA3, ITGAV, ITGB3, ITPR2,
ITPRIPL2, ITSN1, IVD, JADE2, JAK2, JAZF1-AS1, JDP2, JMY, JOSD1, JRK, JTB, KAT2B, KAT6A, KAT6B, KBTBD3, KCNAB2, KCNC2, KCND2, KCNE5, KCNF1, KCNH8, KCNIP2, KCNJ13, KCNJ3, KCNJ8,
KCNT2, KCNV1, KCTD16, KCTD20, KCTD21, KCTD8, KCTD9, KDM3A, KDM4A, KHDC1, KHDRBS1, KHNYN, KIAA0040, KIAA0513, KIAA0586, KIAA0753, KIAA1586, KIAA1614, KIF13B, KIF1B, KIF20A, KIF9, KIF9-AS1, KLC2, KLC4,
KLF13, KLF2, KLF9, KLHL17, KLHL18, KLHL25, KLHL35, KLRG2, KMT2A, KMT5B, KPNA3, KRT18, KRT222, KY, LACC1, LAMTOR5, LANCL2, LAPTM4A, LAPTM4B, LARP1B, LAYN, LDB1, LDHD, LEMD2, LENG1,
LENG8, LENG9, LGALS8-AS1, LGALSL, LGR4, LHFPL1, LHFPL3, LHPP, LHX9, LIF, LIG3, LIN28B, LIN9, LINC00028, LINC00265, LINC00472, LINC00574, LINC00954, LINC01138, LINC01465, LINC02249, LIX1L, LLGL1, LMAN2, LMF1,
LMNB1, LNP1, LNPEP, LNX1, LOC100128252, LOC100128338, LOC100129387, LOC100129845, LOC100130275, LOC100130451, LOC100130950, LOC100131193, LOC100131289, LOC100131366, LOC100132352, LOC100133091, LOC100133315, LOC100133612, LOC100134368, LOC100144602, LOC100286793, LOC100287177, LOC100287216, LOC100287616, LOC100288069,
LOC100288198, LOC100288432, LOC100288846, LOC100288974, LOC100289561, LOC100302401, LOC100505687, LOC100505715, LOC100505854, LOC100506033, LOC100506343, LOC100506394, LOC100506409, LOC100506428, LOC100506433, LOC100506451, LOC100506660, LOC100506874, LOC100507055, LOC100507064, LOC100507127, LOC100507173, LOC100507217, LOC100507462, LOC100507588,
LOC100507589, LOC100630918, LOC100630923, LOC100631378, LOC100652791, LOC100859930, LOC113230, LOC145663, LOC220729, LOC283089, LOC283194, LOC283335, LOC284798, LOC285074, LOC338651, LOC339874, LOC340544, LOC375196, LOC387647, LOC389765, LOC400236, LOC400456, LOC400752, LOC400891, LOC400940,
LOC401052, LOC402160, LOC439994, LOC440600, LOC440700, LOC595101, LOC641298, LOC643037, LOC644145, LOC644554, LOC645513, LOC646762, LOC647323, LOC653653, LOC728012, LOC728392, LOC728554, LOC728723, LOC728743, LOC728819, LOC729678, LOC91149, LOC93622, LOXL3, LPAR4,
LPIN3, LRAT, LRCH3, LRFN2, LRFN4, LRIG3, LRP11, LRRC14B, LRRC34, LRRC37A3, LRRC4, LRRC42, LRRC56, LRRC71, LRRCC1, LRRTM1, LTBP3, LY6S-AS1, LYPD5, LYPD6B, LYRM4, LYSMD2, M6PR, MACROD1, MACROH2A2,
MADD, MAEA, MAGEL2, MANSC1, MAP1B, MAP1S, MAP2K2, MAP2K7, MAP3K1, MAP3K14, MAP3K21, MAP3K6, MAP4, MAP7, MAPK1, MAPK6, MAPKAPK5, MAPKAPK5-AS1, MARCHF6, MARCHF8, MARCHF9, MAST2, MASTL, MAT2A, MATCAP2,
MATN2, MATR3, MB21D2, MBD3, MBNL1-AS1, MCF2L2, MCFD2, MCIDAS, MCM7, MCMBP, MCRIP2, MDGA1, MDH1, ME1, MEAF6, MED12L, MEDAG, MEGF6, MEGF9, MEIG1, MEIS1, MESP1, METTL6, MEX3A, MFSD1,
MFSD8, MGC2752, MIA3, MICAL1, MICOS13, MIDEAS, MIIP, MINAR1, MINDY3, MIR125B1, MIR1292, MIR1470, MIR2682, MIR30A, MIR3124, MIR3143, MIR3153, MIR3189, MIR3613, MIR3655, MIR3656, MIR3661, MIR3665, MIR3678, MIR3928,
MIR423, MIR4505, MIR4508, MIR4645, MIR4683, MIR4740, MIR4787, MIR638, MIR760, MIR92B, MIR933, MIS12, MIS18BP1, MIXL1, MKRN3, MKS1, MLF2, MLST8, MMGT1, MN1, MND1, MNT, MOB2, MOB4, MOGS,
MON1A, MORN5, MPHOSPH10, MPP2, MPP3, MPPE1, MPPED2, MPV17L, MPZL1, MPZL3, MRC2, MREG, MRI1, MROH8, MRPL11, MRPL13, MRPL36, MRPL4, MRPL48, MRPL53, MRPL57, MRPS12, MRTFA, MT1L, MTARC1,
MTARC2, MTBP, MTCL3, MTNR1B, MVD, MXI1, MYB, MYCBP2, MYL6B, MYO1D, N4BP2L1, NAA38, NACA, NAGLU, NAGS, NAP1L1, NAV1, NBPF1, NCAPD2, NCR3LG1, NCS1, NDP, NDUFA1, NDUFA11, NECTIN3,
NEDD4, NEK6, NEK8, NELFCD, NEMP2, NEURL3, NF1, NFATC2, NFATC4, NFE2L2, NFE2L3, NFIA, NFKB1, NFU1, NICN1, NIPA1, NIPAL4, NIPSNAP1, NIPSNAP3A, NKAPL, NKTR, NMB, NMBR, NME3, NME6,
NOCT, NOG, NONO, NOPCHAP1, NOS1AP, NOTCH2NLA, NPAS3, NPC1, NPHP3, NPHP3-ACAD11, NPHP3-AS1, NPL, NPR1, NPRL2, NR2F6, NR6A1, NRAS, NRG4, NRM, NRP1, NRP2, NSUN3, NSUN5P1, NT5E, NTN4,
NUAK1, NUBP1, NUCB1, NUCB2, NUDCD3, NUDT10, NUDT19, NUDT4, NUDT4B, NUDT5, NUFIP1, NUP153, NUP160, NUP42, NUP62CL, NUS1, NYAP1, OAF, OAS3, OASL, OBSL1, OCA2, OCEL1, ODAD2, ODAD4,
OGFR, OIP5-AS1, ONECUT1, ORAI1, ORC4, OTUB2, OTUD1, OTUD3, OTULIN, OTX1, OVOL2, OXA1L, OXSR1, P2RX5, P2RX5-TAX1BP3, P2RY6, P4HTM, PABPC3, PACSIN1, PACSIN2, PAGR1, PAICS, PAIP1, PALM2AKAP2, PALS2,
PAM, PANK4, PAPOLB, PAQR5, PARD6B, PARP9, PATJ, PATZ1, PAXIP1, PBX4, PBXIP1, PCBD1, PCDH15, PCDH17, PCDHB14, PCDHGA1, PCDHGA10, PCDHGA3, PCDHGA6, PCDHGA7, PCDHGA9, PCDHGB1, PCDHGB2, PCDHGB4, PCDHGB5,
PCDHGB7, PCDHGC4, PCNT, PCNX2, PCOLCE2, PCP4, PCYOX1, PDCD10, PDCD1LG2, PDCD5, PDE3A, PDE6D, PDIA3P1, PEAK1, PECR, PELO, PELP1, PER3, PES1, PEX11B, PFDN4, PFKFB4, PGAM1, PGM5, PGM5-AS1,
PHACTR4, PHLDA3, PHPT1, PI4K2A, PI4K2B, PIEZO1, PIGB, PIGH, PIGS, PIGU, PIGV, PILRB, PIP4K2B, PIR, PITPNC1, PJVK, PKHD1L1, PKIA, PKN3, PLA2G7, PLA2R1, PLAA, PLAC9, PLCB1, PLCB4,
PLEKHA2, PLEKHA3, PLEKHA8, PLEKHG2, PLEKHG6, PLEKHM1P1, PLEKHO1, PLOD2, PLOD3, PLPP3, PLPPR4, PLSCR4, PLXNA4, PLXNB2, PLXNC1, PM20D1, PMEL, PMS2P5, PNPLA4, PNRC2, POC1A, PODN, POGK, POLE, POLG,
POLR1G, POLR2J, POM121C, PP12613, PPARD, PPFIA2, PPFIA3, PPFIBP2, PPIL1, PPIL6, PPP1R12A, PPP1R13L, PPP1R14A, PPP1R3E, PPP1R3G, PPP1R9A, PPP2CB, PPP2R3C, PPP2R5A, PPP3CC, PPP6R3, PPT1, PQBP1, PRDM10-DT, PRDM16,
PRKAR1B, PRKCA, PRKCE, PRKD1, PRKG1, PRMT2IP, PRNP, PROS1, PROSER2, PRR15, PRSS12, PRTFDC1, PSCA, PSG4, PSMA4, PSMB2, PSMB5, PSME1, PSTPIP2, PTBP1, PTCH2, PTCHD1, PTER, PTGER3, PTGR3,
PTMA, PTP4A1, PTPN11, PTPN21, PTPRD, PTPRJ, PUS7, PYCR1, PYGO1, PYGO2, QKI, QNG1, QTMAN, RAB13, RAB14, RAB19, RAB21, RAB27B, RAB2B, RAB33B, RAB3B, RAB3C, RAB40C, RAB43, RABL2A,
RABL2B, RAD21-AS1, RAET1G, RAET1K, RAI1, RALGAPB, RALY, RAMP3, RANBP1, RANBP2, RANBP9, RAPGEF3, RASA1, RASA2, RASGEF1B, RASGRP2, RASSF1, RASSF10, RASSF2, RAVER2, RB1, RBKS, RBM20, RBM43, RBMS3,
RC3H2, RCN3, RCOR1, RDH10, RDH14, RDM1, REV3L, REXO4, RFC5, RFTN2, RGL1, RGMB, RHCG, RHOB, RHOC, RHOV, RIBC1, RIC3, RIN3, RLN2, RMND5A, RNASE4, RNASEH2B, RNF103-CHMP3, RNF125,
RNF146, RNF150, RNF167, RNF175, RNF185, RNF19B, RNF207, RNF217-AS1, RNF31, RNF38, RNF43, RNF5P1, RO60, ROBO2, ROR2, RPL15, RPL23AP53, RPL23AP7, RPL23AP82, RPL27A, RPL32P3, RPLP1, RPP38, RPP38-DT, RPRD1A,
RPS10, RPS10-NUDT3, RPS19, RPS9, RPSA2, RUNDC1, RUNX1, RUNX1T1, RUNX2, RUSC1-AS1, RXFP1, RXFP3, RYBP, RYR3, S100A6, S1PR3, S1PR5, SAMD13, SAMD14, SAMD9, SCCPDH, SCG2, SCGN, SCN1B, SCN3B,
SCYL2, SCYL3, SDC1, SDHAF1, SDK1, SEC11A, SEC14L1, SEC24B, SELENBP1, SEMA4B, SEMA5B, SEMA6D, SERHL2, SERTAD4, SERTAD4-AS1, SESTD1, SETD1B, SETD4, SETD7, SETD9, SETMAR, SFI1, SGK3, SGMS2, SGPP1,
SH2B1, SH2D5, SH3BGRL, SH3GL2, SH3GLB1, SH3KBP1, SHH, SHISA4, SHPRH, SHROOM2, SHTN1, SIAH1, SIK3, SIRPA, SIRT7, SIX1, SIX4, SIX6, SLC12A2, SLC12A5, SLC12A7, SLC16A10, SLC16A13, SLC16A2, SLC19A3,
SLC1A3, SLC22A3, SLC22A4, SLC25A10, SLC25A38, SLC25A51, SLC29A1, SLC2A4, SLC33A2, SLC34A2, SLC35C1, SLC35E2B, SLC35F2, SLC35F5, SLC37A2, SLC38A1, SLC39A10, SLC39A8, SLC41A1, SLC4A1AP, SLC6A6, SLC71A1, SLC71A2, SLC71A3P, SLC7A1,
SLC9A8, SLC9B2, SLF2, SLIRP-OT1, SLITRK3, SLX4IP, SMAD2, SMAD3, SMIM13, SMIM7, SMO, SMURF2, SNAP23, SNAP91, SNAPC2, SNHG20, SNHG4, SNORA13, SNORA14B, SNORA24, SNORA26, SNORA48, SNORA50C, SNORA63, SNORA64,
SNORA65, SNORA78, SNORA7A, SNORD104, SNORD12C, SNORD16, SNORD18A, SNORD38A, SNORD45C, SNORD49B, SNORD54, SNORD55, SNORD59A, SNORD60, SNORD61, SNORD68, SNORD74, SNORD75, SNORD77, SNORD78, SNORD80, SNORD81, SNPH, SNRPA, SNRPC,
SNRPD2, SNRPD3, SNRPN, SNTB1, SNTB2, SNX25, SNX3, SOWAHB, SOWAHD, SOX12, SOX13, SOX2, SOX5, SP1, SP3, SPACA5, SPATA2, SPATA24, SPATA32, SPATA33, SPATA6L, SPATS2, SPCS1, SPDYA, SPEN-AS1,
SPHK1, SPINK2, SPMIP4, SPON1, SPRED1, SPTLC3, SPTSSA, SRGAP3, SRP54, SRP9, SRSF8, SS18, SS18L1, SSH2, SSPN, SSR4, SSTR2, ST6GAL1, ST7-AS1, ST7L, ST8SIA5, STAG3L4, STARD4, STBD1, STK11IP,
STK25, STKLD1, STON1-GTF2A1L, STPG2, STUB1, STX10, STX3, STX7, STXBP5, SULT1C4, SUZ12P1, SYCP2L, SYN1, SYNE2, SYNGR1, SYPL1, SYPL2, SYT9, TAC1, TACR3, TAF3, TAF4, TAF5L, TAF6, TARBP1,
TBC1D14, TBC1D9B, TBCK, TBX2, TBX20, TBX6, TCP11L1, TDRP, TEK, TEN1, TEN1-CDK3, TEP1, TERF1, TFAP2E, TFAP4, TGIF2-RAB5IF, TGOLN2, THAP10, THAP12, THAP4, THAP8, THBD, THBS2, THEM4, THNSL2,
THRB, THSD7A, TIGD7, TIMM13, TIMM17B, TIMM8A, TIMM9, TLCD5, TLL1, TLR3, TLR4, TM2D1, TM9SF2, TMC3, TMEFF1, TMEM123, TMEM131, TMEM132D, TMEM138, TMEM139, TMEM144, TMEM17, TMEM178A, TMEM181, TMEM185B,
TMEM201, TMEM217, TMEM220, TMEM221, TMEM229A, TMEM253, TMEM42, TMEM53, TMEM62, TMEM63A, TMEM86A, TMEM91, TMT1A, TMTC2, TMUB2, TNFAIP3, TNFRSF10A, TNFRSF10B, TNIK, TNPO2, TNRC6A, TNRC6B, TOB2P1, TOMM70, TONSL,
TOR1AIP1, TP53INP1, TPD52, TPRA1, TPTEP1, TRAF3, TRAF3IP2-AS1, TRAF5, TRANK1, TRAPPC14, TRAPPC2B, TRAPPC4, TRAPPC6A, TRIM11, TRIM17, TRIM2, TRIM28, TRIM36, TRIM47, TRIM62, TRIM7, TRMT2B, TRMU, TRPC1, TRPC3,
TSC22D3, TSGA10, TSHR, TSHZ2, TSPAN11, TSPAN12, TSPYL2, TTBK2, TTC22, TTC23L, TTC31, TTC32, TTC9, TTLL11, TTYH2, TUBA4B, TUBGCP2, TVP23A, TVP23B, TWIST1, TWIST2, TXLNA, TXLNB, TXNDC12, TXNDC17,
TXNL4B, TYW1, UAP1L1, UBAC2, UBE2B, UBE2H, UBE2I, UBE2S, UBE2V2, UBE3C, UBLCP1, UBN1, UBN2, UBR3, UBR5, UBTF, UBXN2A, UBXN2B, UBXN8, UFC1, UGT8, ULK1, UMPS, UNC80, UNK,
UPF2, UPP1, USP10, USP34, VAMP4, VCAN, VDAC2, VDAC3, VIM, VPS36, VPS54, VPS9D1, VSTM5, VWA1, VWA3B, VWA5B1, VWCE, WASH2P, WBP1, WBP4, WDR11, WDR26, WDR45, WDR70, WDR72,
WDR82, WFDC1, WFIKKN1, WHAMM, WHAMMP2, WIPF1, WNK4, WNT10B, WSCD1, XKR4, XKR5, XKR8, XKR9, XPO6, YAE1, YAP1, YBX1, YIPF6, YJU2, YPEL2, YTHDF2, YWHAH-AS1, YWHAQ, YY1AP1, ZBBX,
ZBED3, ZBTB1, ZBTB18, ZBTB20, ZBTB37, ZBTB44, ZC3H18, ZC3H7B, ZCCHC14, ZDBF2, ZDHHC14, ZEB2-AS1, ZFAND3, ZFP69, ZFPL1, ZFTRAF1, ZFYVE9, ZIK1, ZKSCAN8, ZMAT1, ZMYM5, ZMYND10, ZMYND11, ZMYND12, ZNF136,
ZNF140, ZNF155, ZNF16, ZNF165, ZNF181, ZNF2, ZNF239, ZNF25, ZNF253, ZNF263, ZNF264, ZNF280D, ZNF284, ZNF286A, ZNF286B, ZNF322, ZNF324, ZNF334, ZNF335, ZNF33A, ZNF33B, ZNF354B, ZNF354C, ZNF365, ZNF391,
ZNF396, ZNF414, ZNF428, ZNF431, ZNF432, ZNF44, ZNF440, ZNF442, ZNF467, ZNF488, ZNF491, ZNF503-AS2, ZNF518B, ZNF544, ZNF547, ZNF562, ZNF568, ZNF570, ZNF574, ZNF579, ZNF587, ZNF595, ZNF608, ZNF625-ZNF20, ZNF628,
ZNF629, ZNF644, ZNF658, ZNF660, ZNF682, ZNF688, ZNF689, ZNF69, ZNF697, ZNF702P, ZNF711, ZNF717, ZNF718, ZNF740, ZNF747, ZNF749, ZNF75A, ZNF75D, ZNF763, ZNF764, ZNF771, ZNF775, ZNF780B, ZNF782, ZNF784,
ZNF792, ZNF800, ZNF804A, ZNF815P, ZNF829, ZNF84, ZNF843, ZNF862, ZNF883, ZNF890P, ZNF90, ZNRF2P1, ZNRF2P2, ZP3, ZSCAN16, ZSWIM4, ZSWIM7, ZXDA, ZXDB, ZYG11A, ZYX

Gene set: H3K4me3 retinal pigment epithelial cell hg19
